Organism: Drosophila melanogaster
Source: Gene Ontology annotations
Aspect: biological process
Evidence codes: IEA electronic annotation; IMP mutant phenotype

Genes annotated directly (2):
- RagC-D (Ras-related GTP binding C/D): involved in, IEA
- Ir76b (Ionotropic receptor 76b): involved in, IMP (has input L-phenylalanine; has input L-aspartic acid; has input L-glutamic acid) PMID:27982028

Further genes annotated to more specific terms (14):
JhI-21, raptor, Lamtor5, S6k, Gr98b, Sesn, Lamtor3, Lamtor4, Gr66a, Gr8a, CG11596, Lamtor2, Lamtor1, Gbp1

GO term: response to amino acid
Any process that results in a change in state or activity of a cell or an organism (in terms of movement, secretion, enzyme production, gene expression, etc.) as a result of an amino acid stimulus. An amino acid is a carboxylic acids containing one or more amino groups.
Identifier: GO:0043200
Synonyms: response to amino acid stimulus
Parent terms: is a response to acid chemical
Child terms with annotated genes: response to L-leucine (2); cellular response to amino acid stimulus (13); response to L-canavanine (3); response to methionine (1)
